Organism: Homo sapiens
Source: GenCC gene-disease validity submissions

Genes (1):
- EED (embryonic ectoderm development): moderate (autosomal dominant, Ambry Genetics); moderate (autosomal dominant, ClinGen) PMID:9584199 PMID:15225548; strong (autosomal dominant, Labcorp Genetics (formerly Invitae)) PMID:25787343 PMID:27193220; strong (autosomal dominant, G2P) PMID:25787343 PMID:27193220; 2 more

Disease: Cohen-Gibson syndrome
Identifier: MONDO:0060510
